Organism: Homo sapiens
Source: Enrichr library PFOCR Pathways 2023
Set type: genes read from a pathway figure of a published paper
Resource: https://pfocr.wikipathways.org/

Genes (11):
TEAD3, TEAD1, LATS1, TAFAZZIN, TEAD4, LATS2, MST1, MAVS, CGAS, TEAD2, IRF3

Set: PMC6078990 F1
Study: PMC6078990
